amino acid transaminase activity
Aspergillus nidulans FGSC A4, Gene Ontology annotations

Transfer of an amino group from an amino acid to an acceptor, usually a 2-oxo acid.

Identifier: GO:0140385
Parent terms: is a transaminase activity
Child terms with annotated genes: L-aspartate:2-oxoglutarate transaminase activity (4); branched-chain-amino-acid:2-oxoglutarate transaminase activity (6); L-glutamine:D-fructose-6-phosphate transaminase (isomerizing) activity (1); L-histidinol-phosphate:2-oxoglutarate transaminase activity (1); aromatic-amino-acid:2-oxoglutarate transaminase activity (2); L-tryptophan:phenylpyruvate transaminase activity (1); L-alanine:oxo-acid transaminase activity (2); glycine:2-oxoglutarate transaminase activity (1)
Aspect: molecular function
Evidence codes: IEA electronic annotation

Genes annotated directly (1):
- ANIA_00717 (histidinol-phosphate transaminase): enables, IEA

Further genes annotated to more specific terms (16):
ANIA_04323, ANIA_01923, tdiD, ANIA_05041, ANIA_06048, ANIA_08511, ANIA_01342, ANIA_00385, ANIA_10766, ANIA_07878, ANIA_08709, ANIA_06338, ANIA_07876, ANIA_05957, gfa1, ANIA_01993
